Organism: Dictyostelium discoideum
Source: Gene Ontology annotations
Aspect: molecular function
Evidence codes: IBA biological aspect of ancestor; ISS sequence or structural similarity

Genes annotated directly (2):
- cpsf3 (DNA repair metallo-beta-lactamase domain-containing protein): enables, ISS
- DDB_G0269370 (NUDIX hydrolase family protein): enables, ISS; IBA

Genes annotated directly: enables, IBA (5):
DDB_G0289941 DDB_G0292692 DDB_G0280251 DDB_G0271884 DDB_G0271100

GO term: mRNA 3'-UTR AU-rich region binding
Binding to a region containing frequent adenine and uridine bases within the 3' untranslated region of a mRNA molecule or in pre-mRNA intron. The ARE-binding element consensus is UUAUUUAUU. ARE-binding proteins control the stability and/or translation of mRNAs.
Identifier: GO:0035925
Synonyms: adenylate/uridylate-rich element binding; mRNA 3'-UTR adenylate/uridylate-rich element binding
Parent terms: is a mRNA 3'-UTR binding
